GO term: protein localization to nucleus
Species: Bos taurus
Database: Gene Ontology annotations
Description: A process in which a protein transports or maintains the localization of another protein to the nucleus.
Identifier: GO:0034504
Synonyms: protein localisation to nucleus; protein localization in cell nucleus; protein localization in nucleus
Parent terms: is a protein localization to organelle
Child terms with annotated genes: protein import into nucleus (55); maintenance of protein location in nucleus (9); protein localization to nuclear envelope (5); protein localization to nucleolus (10); protein localization to condensed nuclear chromosome (1); protein localization to nucleoplasm (3)
Aspect: biological process
Evidence codes: IBA biological aspect of ancestor; IEA electronic annotation; ISS sequence or structural similarity

Genes annotated directly (3):
- CNEP1R1 (CTD nuclear envelope phosphatase 1 regulatory subunit 1): involved in, ISS; IEA
- CTDNEP1 (CTD nuclear envelope phosphatase 1): involved in, ISS; IEA
- TOR1B (torsin family 1 member B): involved in, IBA

Genes annotated directly: involved in, IEA (15):
NUAK2, SIX4, TOR1A, IPO4, PML, SIX1, DVL1, ZNF200, TOPORS, PAF1, XPA, TRAF3IP2, PIKFYVE, MDM2, COL1A1

Genes annotated directly: involved in, ISS (4):
RAP1GDS1, RPL11, TOR1AIP1, YWHAE

Further genes annotated to more specific terms (77):
- RAN (RAN, member RAS oncogene family)
- IPO11 (importin 11)
- NOP53 (NOP53 ribosome biogenesis factor)
- ARL2 (ADP ribosylation factor like GTPase 2)
- E2F3 (E2F transcription factor 3)
- WRAP53 (WD repeat containing antisense to TP53)
- NUP62 (nucleoporin 62)
- HIKESHI (heat shock protein nuclear import factor hikeshi)
- SUPT7L (SPT7 like, STAGA complex subunit gamma)
- AKIRIN2 (akirin 2)
- SNUPN (snurportin 1)
- UTP25 (UTP25 small subunit processome component)
- LMNB2 (lamin B2)
- APPL2 (adaptor protein, phosphotyrosine interacting with PH domain and leucine zipper 2)
- FAM76B (family with sequence similarity 76 member B)
- KPNB1 (karyopherin subunit beta 1)
- IPO13 (importin 13)
- BARD1 (BRCA1 associated RING domain 1)
- NUP93 (nucleoporin 93)
- RPF2 (ribosome production factor 2 homolog)
- IPO5 (importin 5)
- NUP98 (nucleoporin 98 and 96 precursor)
- NUP50 (nucleoporin 50)
- RANBP2 (RAN binding protein 2)
- G5E619
- NOP14 (NOP14 nucleolar protein)
- NUP107 (nucleoporin 107)
- PRICKLE1 (prickle planar cell polarity protein 1)
- NUP133 (nucleoporin 133)
- HEATR1 (HEAT repeat containing 1)
- KPNA2 (karyopherin subunit alpha 2)
- FAM53C (family with sequence similarity 53 member C)
- NOC4L (nucleolar complex associated 4 homolog)
- TPR (translocated promoter region, nuclear basket protein)
- TAF3 (TATA-box binding protein associated factor 3)
- IPO8 (importin 8)
- POM121C (POM121 transmembrane nucleoporin C)
- ELAVL1 (ELAV like RNA binding protein 1)
- KPNA5 (karyopherin subunit alpha 5)
- KPNA1 (karyopherin subunit alpha 1)
- NUP160 (nucleoporin 160)
- TMEM147 (transmembrane protein 147)
- NOL8 (nucleolar protein 8)
- KPNA4 (karyopherin subunit alpha 4)
- NOTCH1 (notch receptor 1)
- PARK7 (Parkinsonism associated deglycase)
- KPNA6 (karyopherin subunit alpha 6)
- STAT3 (signal transducer and activator of transcription 3)
- TNPO3 (transportin 3)
- NUP153 (nucleoporin 153)
- LOC132346044 (GTP-binding nuclear protein Ran-like)
- ATF2 (activating transcription factor 2)
- IPO7 (importin 7)
- SPRN (shadow of prion protein)
- NUP214 (nucleoporin 214)
- RRS1 (ribosome biogenesis regulator 1 homolog)
- MMP12 (matrix metallopeptidase 12)
- TNPO1 (transportin 1)
- SUN2 (Sad1 and UNC84 domain containing 2)
- NUP85 (nucleoporin 85)
- IPO9 (importin 9)
- LMNA (lamin A/C)
- TNPO2 (transportin 2)
- G2E3 (G2/M-phase specific E3 ubiquitin protein ligase)
- RRP7 (ribosomal RNA processing 7 homolog)
- NUTF2 (nuclear transport factor 2)
- ARL2BP (ADP ribosylation factor like GTPase 2 binding protein)
- FYRD1 (FYRN and FYRC domains INO80 complex interactor 1)
- SEC13 (SEC13 homolog, nuclear pore and COPII coat complex component)
- SIRT6 (sirtuin 6)
- TERT (telomerase reverse transcriptase)
- NUP155 (nucleoporin 155)
- UTP14A (UTP14A small subunit processome component)
- HEATR3 (HEAT repeat containing 3)
- NUP188 (nucleoporin 188)
- KPNA7 (karyopherin subunit alpha 7)
- BCL3 (BCL3 transcription coactivator)
